# cysteine-type endopeptidase activator activity involved in apoptotic process

Organism: Caenorhabditis elegans
Source: Gene Ontology annotations
Aspect: molecular function
Evidence codes: IMP mutant phenotype

Binds to and increases the rate of proteolysis catalyzed by a cysteine-type endopeptidase involved in the apoptotic process.

Genes annotated directly (2):
- ced-4 (Cell death protein 4): enables, IMP PMID:24065769
- ced-3 (Cell death protein 3 subunit p17): enables, IMP PMID:24065769

Identifier: GO:0008656
Parent terms: is a peptidase activator activity involved in apoptotic process; is a cysteine-type endopeptidase regulator activity involved in apoptotic process
